# ZNF470 (zinc finger protein 470)

Organism: Homo sapiens
Source: DoRothEA, low-confidence levels D and E
Confidence scale: A (highest, curated) to E (lowest, predicted from motifs or co-expression)

Confidence E, positive mode of regulation (60):
APPBP2, BMI1, BTRC, CASP8AP2, CEP63, ERCC4, GIN1, KLHL42, MGA, PABIR2, PEG3, RIC8B, SUGT1, TAF7, TFCP2, TIGD7, U2SURP, ULK2, ZFP28, ZFP37, ZFP82, ZNF112, ZNF181, ZNF229, ZNF260,
ZNF268, ZNF285, ZNF322, ZNF329, ZNF347, ZNF354C, ZNF37A, ZNF41, ZNF420, ZNF426, ZNF471, ZNF501, ZNF510, ZNF527, ZNF549, ZNF568, ZNF569, ZNF570, ZNF582, ZNF583, ZNF585A, ZNF585B, ZNF594, ZNF607, ZNF614,
ZNF615, ZNF623, ZNF626, ZNF667, ZNF75A, ZNF781, ZNF84, ZNF879, ZSCAN26, ZSCAN30
